Disease: spermatogenic failure
Species: Danio rerio
Database: Alliance of Genome Resources disease annotations
Description: A male infertility characterized by disruption of the process of sperm development from diploid cells into mature haploid spermatozoa.
Identifier: DOID:0111910
Synonyms: SPGF
Parent terms: is a male infertility
Child terms with annotated genes: X-linked spermatogenic failure 9 (1); spermatogenic failure 2 (1); spermatogenic failure 18 (1); spermatogenic failure 3 (2); spermatogenic failure 8 (2); spermatogenic failure 19 (1); spermatogenic failure 12 (1); spermatogenic failure 15 (1); spermatogenic failure 4 (1); spermatogenic failure 22 (1); spermatogenic failure 10 (1); spermatogenic failure 11 (2); spermatogenic failure 23 (1); spermatogenic failure 13 (1); spermatogenic failure 5 (1); X-linked spermatogenic failure 2 (1); Y-linked spermatogenic failure 2 (1); spermatogenic failure 1 (2); spermatogenic failure 71 (1); spermatogenic failure 72 (1); spermatogenic failure 73 (1); spermatogenic failure 74 (1); spermatogenic failure 76 (1); spermatogenic failure 77 (1); spermatogenic failure 80 (1); spermatogenic failure 81 (1); spermatogenic failure 83 (1); spermatogenic failure 84 (1); spermatogenic failure 89 (1); spermatogenic failure 92 (1); spermatogenic failure 93 (1); spermatogenic failure 94 (1); spermatogenic failure 95 (1); X-linked spermatogenic failure 4 (1); spermatogenic failure 99 (3); spermatogenic failure 100 (1); spermatogenic failure 101 (2); spermatogenic failure 102 (1); spermatogenic failure 41 (1); spermatogenic failure 30 (1); spermatogenic failure 33 (1); spermatogenic failure 28 (1); spermatogenic failure 43 (1); spermatogenic failure 40 (1); spermatogenic failure 38 (1); spermatogenic failure 36 (1); spermatogenic failure 42 (1); spermatogenic failure 37 (1); spermatogenic failure 27 (2); spermatogenic failure 29 (6); spermatogenic failure 44 (1); spermatogenic failure 45 (1); spermatogenic failure 47 (1); spermatogenic failure 48 (1); spermatogenic failure 49 (1); spermatogenic failure 50 (1); spermatogenic failure 51 (1); male infertility due to acephalic spermatozoa (3); male infertility due to globozoospermia (3); spermatogenic failure 54 (1)
Evidence codes: IEA electronic annotation

Associated genes (3):
- ccdc34 (coiled-coil domain containing 34): implicated via orthology, IEA based on Ccdc34 (Mmu)
- dynlt2b (dynein light chain Tctex-type 2B): implicated via orthology, IEA based on Dynlt2b (Mmu)
- sart3 (spliceosome associated factor 3, U4/U6 recycling protein): implicated via orthology, IEA based on Rnp4F (Dme)

Further genes annotated to more specific terms (85):
septin4b, zswim7, srsf6a, nanos1, ak7a, septin12, spink2.2, fkbp6, spink2.7, ak7b, ak9, spink2.3, ttc29, spink2.1, tex11, cfap61, nr5a1a, taf4b, dnah10, cfap57, septin4a, gcna, si:ch211-199g17.9, fbxo43, srsf6b,
ccdc62, sycp2l, hsp90b1, ccdc146, tsga10, ttc21a, armc2, cfap70, brdt, m1ap, spink2.5, spink2.4, tdrd9, cfap58, terb1, catip, klhl10a, dnah2, xrcc2, dnah12, sycp2, nr5a1b, zgc:162239, mov10l1, spag17,
ppp2r3c, dzip1, fancm, cfap65, stk33, ift74, rbbp7, cfap43, sycp3, usp9, terb2, dnah1, tex14, atg4db, klhl10b.1, atg4da, lrrc23, rnf212, cfap91, cfap206, meiob, stag3, cep112, aurkb, msh5,
dpy19l1l, msh4, drc1, rpl10, cfap251, dnali1, tekt3, cntrob, wdr19, spef2
